# microcephaly

Organism: Rattus norvegicus
Source: Alliance of Genome Resources disease annotations
Evidence codes: IAGP association of genotype and phenotype; IEA electronic annotation

A congenital nervous system abnormality that is characterized by a significantly smaller than normal head in infants.

Associated genes (76):
- Msmo1 (methylsterol monooxygenase 1): implicated via orthology, IEA based on MSMO1 (Hsa)
- Esco2-ps2 (establishment of cohesion 1 homolog 2 (S. cerevisiae), pseudogene 2): implicated via orthology, IEA based on ESCO2 (Hsa)
- Smpd4 (sphingomyelin phosphodiesterase 4): implicated via orthology, IEA based on SMPD4 (Hsa)
- Manf (mesencephalic astrocyte-derived neurotrophic factor): implicated via orthology, IEA based on MANF (Hsa)
- Cenpt (centromere protein T): implicated via orthology, IEA based on CENPT (Hsa)
- Odf2 (outer dense fiber of sperm tails 2): implicated via orthology, IEA based on odf2a (Dre)
- Tuba1a (tubulin, alpha 1A): implicated via orthology, IEA based on TUBA1A (Hsa)
- Etnk1 (ethanolamine kinase 1): implicated via orthology, IEA based on CKI1 (Sce)
- Exosc1 (exosome component 1): implicated via orthology, IEA based on CSL4 (Sce)
- Trmt10a (tRNA methyltransferase 10A): implicated via orthology, IEA based on TRM10 (Sce), TRMT10A (Hsa)
- Etnk2 (ethanolamine kinase 2): implicated via orthology, IEA based on CKI1 (Sce)
- Dnmt3a (DNA methyltransferase 3 alpha): implicated via orthology, IEA based on DNMT3A (Hsa)
- Tti1 (TELO2 interacting protein 1): implicated via orthology, IEA based on TTI1 (Hsa)
- Dohh (deoxyhypusine hydroxylase): implicated via orthology, IEA based on DOHH (Hsa)
- Nars1 (asparaginyl-tRNA synthetase 1): implicated via orthology, IEA based on NARS1 (Hsa)
- Mad2l1 (mitotic arrest deficient 2 like 1): implicated via orthology, IEA based on mad2 (Dme)
- Chka (choline kinase alpha): implicated via orthology, IEA based on CKI1 (Sce)
- Dync1i2 (dynein cytoplasmic 1 intermediate chain 2): implicated via orthology, IEA based on DYNC1I2 (Hsa)
- Xrcc4 (X-ray repair cross complementing 4): implicated via orthology, IEA based on XRCC4 (Hsa)
- Diaph1 (diaphanous-related formin 1): implicated via orthology, IEA based on dia (Dme)
- Kcna4 (potassium voltage-gated channel subfamily A member 4): implicated via orthology, IEA based on KCNA4 (Hsa)
- Katnb1 (katanin regulatory subunit B1): implicated via orthology, IEA based on kat80 (Dme)
- Prune1 (prune exopolyphosphatase 1): implicated via orthology, IEA based on PRUNE1 (Hsa)
- Diaph2 (diaphanous-related formin 2): implicated via orthology, IEA based on dia (Dme)
- Adarb1 (adenosine deaminase, RNA-specific, B1): implicated via orthology, IEA based on ADARB1 (Hsa)
- Mcph1 (microcephalin 1): implicated via orthology, IEA based on MCPH1 (Dme), MCPH1 (Hsa), Mcph1 (Mmu)
- Dna2 (DNA replication helicase/nuclease 2): implicated via orthology, IEA based on DNA2 (Sce)
- Cit (citron rho-interacting serine/threonine kinase): implicated, IAGP (Cit<fhJjlo>) PMID:10219263; IAGP PMID:10219263
- Rad50 (RAD50 double strand break repair protein): implicated via orthology, IEA based on RAD50 (Hsa)
- Slc25a19 (solute carrier family 25 member 19): implicated via orthology, IEA based on SLC25A19 (Hsa)
- Wdr62 (WD repeat domain 62): implicated via orthology, IEA based on Wdr62 (Dme)
- Tubb5 (tubulin, beta 5 class I): implicated via orthology, IEA based on Tubb5 (Mmu)
- Esco2 (establishment of sister chromatid cohesion N-acetyltransferase 2): implicated via orthology, IEA based on ESCO2 (Hsa)
- Ctu2 (cytosolic thiouridylase subunit 2): implicated via orthology, IEA based on CTU2 (Hsa)
- Stil (STIL, centriolar assembly protein): implicated via orthology, IEA based on stil (Dre)
- Nsd1 (nuclear receptor binding SET domain protein 1): implicated via orthology, IEA based on NSD1 (Hsa)
- Atp1a2 (ATPase Na+/K+ transporting subunit alpha 2): implicated via orthology, IEA based on ATP1A2 (Hsa)
- Plaa (phospholipase A2, activating protein): implicated via orthology, IEA based on PLAA (Hsa)
- Mfsd2a (MFSD2 lysolipid transporter A, lysophospholipid): implicated via orthology, IEA based on mfsd2aa (Dre)
- Cars1 (cysteinyl-tRNA synthetase 1): implicated via orthology, IEA based on CARS1 (Hsa), CRS1 (Sce)
- Spop (speckle type BTB/POZ protein): implicated via orthology, IEA based on SPOP (Hsa)
- Ccdc32 (coiled-coil domain containing 32): implicated via orthology, IEA based on CCDC32 (Hsa)
- Igf1 (insulin-like growth factor 1): implicated via orthology, IEA based on IGF1 (Hsa)
- Ppil1 (peptidylprolyl isomerase like 1): implicated via orthology, IEA based on Ppil1 (Mmu)
- Ankle2 (ankyrin repeat and LEM domain containing 2): implicated via orthology, IEA based on Ankle2 (Dme)
- Wdfy3 (WD repeat and FYVE domain containing 3): implicated via orthology, IEA based on WDFY3 (Hsa)
- Dhx37 (DEAH-box helicase 37): implicated via orthology, IEA based on ECM16 (Sce)
- Aspm (assembly factor for spindle microtubules): implicated via orthology, IEA based on Aspm (Mmu), asp (Dme), aspm (Dre), aspm-1 (Cel)
- Stambp (Stam binding protein): implicated via orthology, IEA based on STAMBP (Hsa)
- Eif5a (eukaryotic translation initiation factor 5A): implicated via orthology, IEA based on EIF5A (Hsa)
- Nde1 (nudE neurodevelopment protein 1): implicated via orthology, IEA based on NDE1 (Hsa)
- Chkb (choline kinase beta): implicated via orthology, IEA based on CKI1 (Sce)
- Diaph3 (diaphanous-related formin 3): implicated via orthology, IEA based on dia (Dme)
- Plekhg2 (pleckstrin homology and RhoGEF domain containing G2): implicated via orthology, IEA based on PLEKHG2 (Hsa)
- Copb2 (coat protein complex I subunit beta 2): implicated via orthology, IEA based on Copb2 (Mmu)
- Auts2 (activator of transcription and developmental regulator AUTS2): implicated via orthology, IEA based on auts2a (Dre)
- Exoc7 (exocyst complex component 7): implicated via orthology, IEA based on exoc7 (Dre)
- Kif20b (kinesin family member 20B): implicated via orthology, IEA based on Kif20b (Mmu)
- Copb1 (coat protein complex I subunit beta 1): implicated via orthology, IEA based on COPB1 (Hsa)
- Rttn (rotatin): implicated via orthology, IEA based on RTTN (Hsa)
- Pus7 (pseudouridine synthase 7): implicated via orthology, IEA based on PUS7 (Sce)
- Fam20c (FAM20C, golgi associated secretory pathway kinase): implicated via orthology, IEA based on FAM20C (Hsa)
- Aars2 (alanyl-tRNA synthetase 2, mitochondrial): implicated via orthology, IEA based on ALA1 (Sce)
- Mad1l1 (mitotic arrest deficient 1 like 1): implicated via orthology, IEA based on Mad1 (Dme)
- Asns (asparagine synthetase (glutamine-hydrolyzing)): implicated via orthology, IEA based on ASNS (Hsa)
- Tcp10b (t-complex protein 10b): implicated via orthology, IEA based on Sas-4 (Dme)
- Cdk5rap2 (CDK5 regulatory subunit associated protein 2): implicated via orthology, IEA based on CDK5RAP2 (Hsa), Cdk5rap2 (Mmu), cnn (Dme)
- Ppp1r15b (protein phosphatase 1, regulatory subunit 15B): implicated via orthology, IEA based on PPP1R15B (Hsa)
- Aars1 (alanyl-tRNA synthetase 1): implicated via orthology, IEA based on ALA1 (Sce)
- Cpap (centrosome assembly and centriole elongation protein): implicated via orthology, IEA based on Sas-4 (Dme)
- Eftud2 (elongation factor Tu GTP binding domain containing 2): implicated via orthology, IEA based on EFTUD2 (Hsa)
- Psmb1 (proteasome 20S subunit beta 1): implicated via orthology, IEA based on PSMB1 (Hsa), psmb1 (Dre)
- Dtymk (deoxythymidylate kinase): implicated via orthology, IEA based on DTYMK (Hsa)
- Wdr81 (WD repeat domain 81): implicated via orthology, IEA based on Wdr81 (Dme)
- Wars1 (tryptophanyl-tRNA synthetase 1): implicated via orthology, IEA based on WARS1 (Hsa)
- Mapkbp1 (mitogen activated protein kinase binding protein 1): implicated via orthology, IEA based on Wdr62 (Dme)

Further genes annotated to more specific terms (109):
- Gemin4 (gem (nuclear organelle) associated protein 4)
- Rab3gap1 (RAB3 GTPase activating protein catalytic subunit 1)
- Blm (BLM RecQ like helicase)
- Cep135 (centrosomal protein 135)
- Tuba8 (tubulin, alpha 8)
- Tuba3b (tubulin, alpha 3B)
- Lmnb1 (lamin B1)
- Gon4l (gon-4 like)
- Wdr73 (WD repeat domain 73)
- Tubal3 (tubulin, alpha-like 3)
- Tmx2 (thioredoxin-related transmembrane protein 2)
- Wdfy4 (WDFY family member 4)
- Donson (DNA replication fork stabilization factor DONSON)
- Cenpf (centromere protein F)
- Csnk1d (casein kinase 1, delta)
- Vps13c (vacuolar protein sorting 13 homolog C)
- Wdr4 (WDR4 tRNA N7-guanosine methyltransferase non-catalytic subunit)
- Tubgcp6 (tubulin gamma complex component 6)
- Csnk1a1 (casein kinase 1, alpha 1)
- Ptpmt1 (protein tyrosine phosphatase, mitochondrial 1)
- Tp53rkb (tumor protein p53 regulating kinase B)
- Ctag2l1 (cancer/testis antigen 2 like 1)
- Bub1 (BUB1 mitotic checkpoint serine/threonine kinase)
- Nup133 (nucleoporin 133)
- Kat6a (lysine acetyltransferase 6A)
- Nsdhl (NAD(P) dependent 3-beta-hydroxysteroid dehydrogenase NSDHL)
- Gon7 (GON7 subunit of KEOPS complex)
- Sars1 (seryl-tRNA synthetase 1)
- Tprkb (Tp53rk binding protein)
- Ncaph (non-SMC condensin I complex, subunit H)
- Vps13a (vacuolar protein sorting 13 homolog A)
- Yrdc (yrdC N(6)-threonylcarbamoyltransferase domain containing)
- Col4a1 (collagen type IV alpha 1 chain)
- Lmnb2 (lamin B2)
- Tp53rka (Tp53 tumor protein p53 regulating kinase A)
- Plk4 (polo-like kinase 4)
- Med17 (mediator complex subunit 17)
- Ctag2 (cancer/testis antigen 2)
- Psat1 (phosphoserine aminotransferase 1)
- Yipf5 (Yip1 domain family, member 5)
- Pnkp (polynucleotide kinase 3'-phosphatase)
- Cenatac (centrosomal AT-AC splicing factor)
- Tuba1c (tubulin, alpha 1C)
- Col4a2 (collagen type IV alpha 2 chain)
- Rrp7a (ribosomal RNA processing 7 homolog A)
- Atr (ATR checkpoint kinase)
- Tbc1d20 (TBC1 domain family, member 20)
- Eif2s3 (eukaryotic translation initiation factor 2 subunit gamma)
- Tubgcp4 (tubulin gamma complex component 4)
- Nup37 (nucleoporin 37)
- Bub1b (BUB1 mitotic checkpoint serine/threonine kinase B)
- Tuba4a (tubulin, alpha 4A)
- Mycn (MYCN proto-oncogene, bHLH transcription factor)
- Hmgb3l1 (high mobility group box 3 like 1)
- Flvcr1 (FLVCR choline and heme transporter 1)
- Knl1 (kinetochore scaffold 1)
- Rpl10l (ribosomal protein L10 like)
- Zfp335 (zinc finger protein 335)
- Cox7b (cytochrome c oxidase subunit 7B)
- Meis2 (Meis homeobox 2)
- Zeb2 (zinc finger E-box binding homeobox 2)
- Phgdh (phosphoglycerate dehydrogenase)
- Wls (Wnt ligand secretion mediator)
- Ctag2l2 (cancer/testis antigen 2 like 2)
- Cdk6 (cyclin-dependent kinase 6)
- Ncapd2 (non-SMC condensin I complex, subunit D2)
- Kif11 (kinesin family member 11)
- Rpl10-ps14 (ribosomal protein L10, pseudogene 14)
- Gtf3c3 (general transcription factor IIIC subunit 3)
- Csnk1e (casein kinase 1, epsilon)
- Rpl10 (ribosomal protein L10)
- Ier3ip1-ps1 (immediate early response 3 interacting protein 1, pseudogene 1)
- Eif2s3y (eukaryotic translation initiation factor 2, subunit 3, structural gene Y-linked)
- Nsmce2 (NSE2 SUMO ligase component of SMC5/6 complex)
- Trappc14 (trafficking protein particle complex subunit 14)
- Slc1a4 (solute carrier family 1 member 4)
- Nhej1 (nonhomologous end-joining factor 1)
- Nans (N-acetylneuraminate synthase)
- Pdcd6ip (programmed cell death 6 interacting protein)
- Ncapd3 (non-SMC condensin II complex, subunit D3)
- Tuba1a-ps1 (tubulin, alpha 1A, pseudogene 1)
- Slf2 (SMC5/6 complex localization factor 2)
- Mycs (myc-like oncogene, s-myc protein)
- Sass6 (SAS-6 centriolar assembly protein)
- Phc1 (polyhomeotic homolog 1)
- Ube3b (ubiquitin protein ligase E3B)
- Rab3gap2 (RAB3 GTPase activating non-catalytic protein subunit 2)
- Cask (calcium/calmodulin dependent serine protein kinase)
- Lage3 (L antigen family, member 3)
- Vps13b (vacuolar protein sorting 13 homolog B)
- Pcnt (pericentrin)
- Cep57 (centrosomal protein 57)
- Tuba3a (tubulin, alpha 3A)
- Tubgcp2 (tubulin gamma complex component 2)
- Hmgb3 (high mobility group box 3)
- Smc5 (structural maintenance of chromosomes 5)
- Slc9a6 (solute carrier family 9 member A6)
- Cep152 (centrosomal protein 152)
- Rbbp8 (RB binding protein 8, endonuclease)
- Cdk4 (cyclin-dependent kinase 4)
- Cenpe (centromere protein E)
- Kif14 (kinesin family member 14)
- Ocln (occludin)
- Ckap2l (cytoskeleton associated protein 2-like)
- Tuba1b (tubulin, alpha 1B)
- Nup107 (nucleoporin 107)
- Osgep (O-sialoglycoprotein endopeptidase)
- Rab18 (RAB18, member RAS oncogene family)
- Trip13 (thyroid hormone receptor interactor 13)

Identifier: DOID:10907
Synonyms: Congenital microcephaly; Microcephalies; microcephalus; microencephaly; Severe Congenital Microcephalies; Severe Congenital Microcephaly
Parent terms: is a congenital nervous system abnormality; is a Malformations of Cortical Development, Group I; is a Craniofacial Abnormalities
Child terms with annotated genes: pseudo-TORCH syndrome 1 (1); PHGDH deficiency (1); PSAT deficiency (1); neurodevelopmental disorder with microcephaly, absent speech, and hypotonia (1); Warburg micro syndrome (4); porencephaly (2); microcephaly with or without chorioretinopathy, lymphedema, or mental retardation (1); Feingold syndrome (2); Mowat-Wilson syndrome (1); MEHMO syndrome (2); syndromic X-linked intellectual disability Najm type (7); Christianson syndrome (1); severe combined immunodeficiency 124 (1); Seckel syndrome 1 (1); Seckel syndrome 4 (1); Seckel syndrome 2 (1); Arboleda-Tham syndrome (1); primary microcephaly (35); Zaki syndrome (1); spastic tetraplegia, thin corpus callosum, and progressive microcephaly (1); neurodevelopmental disorder with microcephaly, ataxia, and seizures (1); Li-Takada-Miyake syndrome (1); neurodevelopmental disorder with ataxia and brain abnormalities (1); neurodevelopmental disorder with dysmorphic facies, brain anomalies, and seizures (1); microcephaly, epilepsy, and diabetes syndrome (2); neurodevelopmental disorder with microcephaly, cortical malformations, and spasticity (1); Neu-Laxova syndrome 1 (1); mandibulofacial dysostosis, Guion-Almeida type (1); microcephaly, seizures, and developmental delay (1); spondyloepimetaphyseal dysplasia, Genevieve-type (1); mosaic variegated aneuploidy syndrome (7); Galloway-Mowat syndrome (14); microcephaly, growth deficiency, seizures, and brain malformations (1); neurodevelopmental disorder with microcephaly, cataracts, and renal abnormalities (1); intellectual developmental disorder with abnormal behavior, microcephaly, and short stature (1); complex cortical dysplasia with other brain malformations 15 (1); microcephaly-micromelia syndrome (1); Stromme syndrome (1); infantile cerebral and cerebellar atrophy with postnatal progressive microcephaly (1); Kaufman oculocerebrofacial syndrome (1); Cohen syndrome (3); cleft palate, cardiac defects, and intellectual disability (1); syndromic microphthalmia 13 (2); linear skin defects with multiple congenital anomalies 2 (1); CK syndrome (1); Filippi syndrome (1); lissencephaly 3 (9); lissencephaly 4 (1); lissencephaly 6 (1); Microcephalic Osteodysplastic Primordial Dwarfism (1); Microcephaly and Chorioretinopathy (3); Microcephaly, Growth Restriction, and Increased Sister Chromatid Exchange (3)
